WP_PI3K_AKT_MTOR_SIGNALING_AND_THERAPEUTIC_OPPORTUNITIES_IN_PROSTATE_CANCER
Homo sapiens, MSigDB 2026.2.Hs, WikiPathways

PI3K AKT mTOR signaling and therapeutic opportunities in prostate cancer

Exact source: WP3844

Members (32):
- PIK3R2 (phosphoinositide-3-kinase regulatory subunit 2)
- RHEB (Ras homolog, mTORC1 binding)
- KRAS (KRas proto-oncogene, GTPase)
- ULK1 (unc-51 like autophagy activating kinase 1)
- PIK3R3 (phosphoinositide-3-kinase regulatory subunit 3)
- MTOR (mechanistic target of rapamycin kinase)
- AKT1 (AKT serine/threonine kinase 1)
- TSC2 (TSC complex subunit 2)
- PIK3CA (phosphatidylinositol-4,5-bisphosphate 3-kinase catalytic subunit alpha)
- PTEN (phosphatase and tensin homolog)
- RPTOR (regulatory associated protein of MTOR complex 1)
- PIK3R1 (phosphoinositide-3-kinase regulatory subunit 1)
- BAD (BCL2 associated agonist of cell death)
- MLST8 (MTOR associated protein MLST8)
- HRAS (HRas proto-oncogene, GTPase)
- MAPKAP1 (MAPK associated protein 1)
- PDK1 (pyruvate dehydrogenase kinase 1)
- EIF4EBP1 (eukaryotic translation initiation factor 4E binding protein 1)
- PIK3CB (phosphatidylinositol-4,5-bisphosphate 3-kinase catalytic subunit beta)
- FOXO4 (forkhead box O4)
- NOS3 (nitric oxide synthase 3)
- GSK3B (glycogen synthase kinase 3 beta)
- RICTOR (RPTOR independent companion of MTOR complex 2)
- PIK3CG (phosphatidylinositol-4,5-bisphosphate 3-kinase catalytic subunit gamma)
- NRAS (NRAS proto-oncogene, GTPase)
- FOXO1 (forkhead box O1)
- TFEB (transcription factor EB)
- CDKN1B (cyclin dependent kinase inhibitor 1B)
- ATG13 (autophagy related 13)
- GRB10 (growth factor receptor bound protein 10)
- RB1CC1 (RB1 inducible coiled-coil 1)
- FOXO3 (forkhead box O3)
